Organism: Saccharomyces cerevisiae S288C
Source: Alliance of Genome Resources disease annotations
Evidence codes: IEA electronic annotation

Associated genes (1):
- TEP1 (putative phosphatidylinositol-3,4,5-trisphosphate 3-phosphatase): implicated via orthology, IEA based on Pten (Mmu)

Further genes annotated to more specific terms (2):
TIM44 PRE3

Disease: follicular thyroid carcinoma
A differentiated thyroid gland carcinoma that has material basis in follicular cells.
Identifier: DOID:3962
Synonyms: follicular adenocarcinoma; follicular adenocarcinomas; follicular adenocarcinoma, well differentiated; follicular carcinoma; follicular carcinoma of the thyroid gland; follicular thyroid carcinomas
Parent terms: is a differentiated high-grade thyroid carcinoma
Child terms with annotated genes: oncocytic carcinoma of the thyroid (2)
